ECT2 (Homo sapiens): relations recorded in MSigDB transcription factor motif sets

ECT2 has its expression controlled by FOXJ2; GATA1; GATA4; GATA6; ZHX2.